Organism: Xenopus laevis
Source: Alliance of Genome Resources disease annotations
Evidence codes: IEA electronic annotation

Associated genes (2):
- gabrb2.S (gamma-aminobutyric acid type A receptor beta2 subunit S homeolog): implicated via orthology, IEA based on GABRB2 (Hsa)
- gabrb2.L (gamma-aminobutyric acid type A receptor beta2 subunit L homeolog): implicated via orthology, IEA based on GABRB2 (Hsa)

Disease: developmental and epileptic encephalopathy 92
A developmental and epileptic encephalopathy characterized by onset of seizures in infancy or early childhood, global developmental delay and variable intellectual disability that has material basis in heterozygous mutation in the GABRB2 gene on chromosome 5q34.
Identifier: DOID:0080471
Synonyms: DEE92; IECEE2; infantile or early childhood epileptic encephalopathy 2
Parent terms: is a autosomal dominant disease; is a developmental and epileptic encephalopathy
